B cell, Kidney, Recurrent renal cell carcinoma
Homo sapiens, CellMarker 2.0

Cell Ontology: CL:0000236
Papers: Single-cell transcriptomics reveals a low CD27 T cell infiltrating state mediated by fibroblasts in recurrent renal cell carcinoma +. Journal for immunotherapy of cancer 2022 (PMID 35121646)
Tissue: Kidney
Condition: Recurrent renal cell carcinoma

Marker genes (2):
- CD79A (CD79a molecule): experiment (PMID 35121646)
- MS4A1 (membrane spanning 4-domains A1): experiment (PMID 35121646)
